# hsa-miR-4307

Organism: Homo sapiens
Source: Harmonizome dataset TargetScan Predicted Conserved microRNA Targets
Set type: microRNA
Association: target gene-microRNA associations predicted using conserved miRNA seed sequences
Measurement: association by computational motif search

Genes (484):
RFX7, ERICH3, ITGB1BP1, ELAPOR1, HMX2, NOX1, PSD2, CACNG4, PPP4R4, ADGRL2, ZHX3, MANEA, DST, PTP4A2, PTBP3, DNMT3A, SLC22A15, LIN28B, C12orf75, CACNG2, DICER1, SAMD8, RIMS2, TOP1, RAB38,
DMRT3, MORC1, RND3, LRRFIP1, DLG2, PIK3AP1, RFX5, POU4F1, PRTG, PLEKHG1, ATP1B4, PKHD1, CD47, EPCAM, ST14, GLIS1, SNW1, SIX6, ORC2, SLC48A1, ACTN4, POLH, TENM1, SCG3, RYK,
FAM43A, TPR, PLPP3, PNRC1, COG5, ACSL6, LUM, PCSK2, WNT11, WASHC4, ZMYND11, TMEM248, INTS6, SLC2A12, KCNQ5, MCFD2, KCTD12, COL15A1, GRIP2, NAA30, TSBP1, PABPC1, HIPK3, AKIRIN2, DPP6,
CNOT10, HACD3, ZNF292, GPATCH4, UQCRC2, GRIA2, ZZZ3, CPT1A, HERC2, CERT1, HNRNPR, SRSF10, AVPI1, CERS2, IPO8, GLIS3, ST6GAL2, MPC2, KCNT2, HIPK1, KCNK5, SVIL, AGBL1, E4F1, ATP8A2,
SLC4A4, EHMT1, ALPL, KDM4C, TCEAL8, SPIN1, ZFAND3, SVOP, PHACTR1, TSHZ2, TMEM87B, DAZAP2, RGCC, CTDSPL, VPS13C, WSB1, ZNF516, ARHGEF3, TXNDC16, CRH, NLK, RAB43, ATP6V1A, HIVEP2, LGSN,
DDI1, KCND2, NAPEPLD, ISY1-RAB43, TRHDE, MAGOHB, XPR1, SSR3, CITED2, ASF1A, SIM1, EDEM3, EIF4G2, EN2, ERGIC2, TICAM2, SPHKAP, TMED7-TICAM2, ERRFI1, HOOK3, GARIN2, RANBP10, ZNF451, JMJD1C, GPR85,
KIF3A, SEMA3A, TCF12, KAT6B, APTX, PLEKHA2, PARD3B, HNRNPUL2, MSL1, ATXN3, AKAP19, GLYR1, MYO1A, TRAM1, ELAVL4, LIFR, HEATR5A, DSE, EPHA3, CRISPLD1, TRAF3, PALS1, SHISA3, ZNF746, KLHL20,
SHMT1, PEX13, LHX1, OLA1, CNTLN, AXIN2, FECH, ABCC9, ZFAND5, SHC3, SPSB4, FAM133A, TPM3, BBX, ATN1, CRLS1, GALNT7, CTDSPL2, ZC3H6, TFEC, C2orf15, PCM1, HAO1, SERPINB13, TLE4,
TMEFF2, ATMIN, CHD9, TBC1D15, OAZ2, ST8SIA1, EIF4G3, NUBPL, RALGPS2, ARK2C, KLHL31, STC2, SEPTIN2, COL4A4, SYNC, MEIS1, ADGRA2, ENAH, CTBS, DAG1, CNR1, ANKRD40, C1QTNF1, ENOSF1, SRA1,
HAPSTR1, TMEM196, BRF2, SHISA9, ANKRD13C, SLC26A7, ADIPOR2, ZMYM2, PDIA6, C5, BET1, ALDOC, LIX1, VAMP4, SNRPD1, BHMT, CSMD2, SIRAL1, SEC14L1, TRAF5, SOX4, APC, DCLK1, PGRMC2, IGFBP4,
AFDN, CELF2, MACO1, CSNK1A1, METTL8, VANGL2, ROCK1, PAXIP1, PRRG1, C5orf63, TTC28, UQCC1, FAM177A1, AMIGO2, USP33, UACA, UST, PDCD4, PDK3, BNC2, MCUR1, DBN1, PRKACA, HNRNPH2, GARRE1,
OAS3, TNRC6A, PDIK1L, ERG, SLC30A7, FXR1, SMAD2, ANK3, SMARCA5, TNRC6B, CIC, TLK2, UBE2G1, CCDC85C, NAMPT, UQCRB, SCARF1, DAZ1, DAZ2, RGS7BP, DAZ4, DAZ3, KCNC2, TRERF1, HMGA2,
SETBP1, IRS1, SETD6, GDAP1L1, FST, CLLU1, TFAP2B, SLC12A4, GNAZ, PHAX, TP53INP1, USP54, CDIN1, FNDC3A, MCL1, KIAA1210, CANX, SOX13, USP27X, RIF1, SPTY2D1, SPAG9, RND2, BMPR1B, PDGFRA,
SP2, PCNX1, ZNF24, ZNF654, RHPN2, MAN1A2, TSHZ3, GNA13, ANKS1A, KCNH8, TMEM170B, HOOK1, GTF3C4, CCNG1, NBEA, ZC3H12B, BBOF1, PARP8, BDNF, TMEM33, LUC7L3, NPHS1, ARHGAP24, SGMS1, LRRC8B,
CDK17, A1CF, TACR1, VAX1, DYRK1A, FBXO22, PARP16, SLAMF6, YAF2, TADA2B, SAMD4A, RBBP9, WSCD1, ALDH1A2, LCORL, XK, ZBTB7A, BMPR2, MIER1, STIM2, CLYBL, ERP44, EGLN1, KIAA1217, FOXK2,
LRP6, USP47, ZBTB18, GRM5, ANKRD12, RAB11A, KCNG3, FYTTD1, SPON1, LRCH2, CRTAP, RASSF8, NEGR1, IMPA1, LBR, DLC1, SP3, RIC8B, GLI3, ESRP2, NEUROD1, FUT9, EIF4E, PPP2R3A, BCL11A,
EXOSC2, PUS7L, SUB1, ACVR1C, RGS5, ANTXR2, PATJ, EXOC5, ZBTB21, FBXO28, FGF5, BCL2, SLC12A6, NDC1, FOXP1, ARHGAP5, ATP2A2, TMC7, ATXN10, HTR2C, TOR1AIP2, SC5D, NHLRC2, TAB3, ARRDC3,
CD93, CSRNP3, CACNB4, NYAP2, C1orf21, LNPK, DCP2, FOXP2, NLN, POGK, CNP, NAA15, NTN1, PDAP1, ATP7A, SLC30A8, SEC62, MINK1, SCAMP1, KLF12, FKBP5, NFIA, ST8SIA2, REPS2, TRPS1,
TGFBR1, BCAT1, TMEM242, WNT5A, SLC12A2, AAK1, CYP20A1, ANKH, OXSR1, HLCS, PCDH11Y, MBD2, LARP4, EEIG2, MED12L, PDE4D, SLC2A13, PHLPP2, KPNA4, ITPRIPL2, CACNA1E, VPS53, ADCY1, ATRNL1, NFAT5,
SLC38A12, BCLAF3, IL17RD, MON2, BEND4, ONECUT2, C1GALT1, PHC3, GEN1

Link: http://www.targetscan.org/cgi-bin/targetscan/vert_70/targetscan.cgi?mirg=hsa-miR-4307
